Relations of Homo sapiens GLTP in MSigDB transcription factor motif sets, through Pathway Commons

GLTP has its expression controlled by ATF3; GTF3A; HNF1A; HNF4A; PPARA; SP1; TFCP2.